Organism: Homo sapiens
Source: Enrichr library DisGeNET
Set type: genes associated with a disease
Resource: https://www.disgenet.org

Genes (55):
- PIK3CA (phosphatidylinositol-4,5-bisphosphate 3-kinase catalytic subunit alpha)
- CTNNB1 (catenin beta 1)
- EGF (epidermal growth factor)
- YY1 (YY1 transcription factor)
- CRK (CRK proto-oncogene, adaptor protein)
- RPS6KB1 (ribosomal protein S6 kinase B1)
- ERRFI1 (ERBB receptor feedback inhibitor 1)
- LAMC2 (laminin subunit gamma 2)
- KRAS (KRas proto-oncogene, GTPase)
- NEU1 (neuraminidase 1)
- GRAP2 (GRB2 related adaptor protein 2)
- DCTN6 (dynactin subunit 6)
- TFAP2A (transcription factor AP-2 alpha)
- NTRK1 (neurotrophic receptor tyrosine kinase 1)
- IFI27 (interferon alpha inducible protein 27)
- CCND1 (cyclin D1)
- ZNRD2 (zinc ribbon domain containing 2)
- PTPRC (protein tyrosine phosphatase receptor type C)
- ESR1 (estrogen receptor 1)
- INTS2 (integrator complex subunit 2)
- RNF19A (ring finger protein 19A, RBR E3 ubiquitin protein ligase)
- NEURL1 (neuralized E3 ubiquitin protein ligase 1)
- INTU (inturned planar cell polarity protein)
- MAPK14 (mitogen-activated protein kinase 14)
- KDR (kinase insert domain receptor)
- AIMP2 (aminoacyl tRNA synthetase complex interacting multifunctional protein 2)
- TMED7-TICAM2 (TMED7-TICAM2 readthrough)
- IGF1R (insulin like growth factor 1 receptor)
- TOP2A (DNA topoisomerase II alpha)
- MMP7 (matrix metallopeptidase 7)
- EGFR (epidermal growth factor receptor)
- GRB7 (growth factor receptor bound protein 7)
- TMED7 (transmembrane p24 trafficking protein 7)
- MAPK1 (mitogen-activated protein kinase 1)
- PGR (progesterone receptor)
- TICAM2 (TIR domain containing adaptor molecule 2)
- CSF2 (colony stimulating factor 2)
- FASN (fatty acid synthase)
- BRCA1 (BRCA1 DNA repair associated)
- FGF3 (fibroblast growth factor 3)
- CDX2 (caudal type homeobox 2)
- NRAS (NRAS proto-oncogene, GTPase)
- EIF3A (eukaryotic translation initiation factor 3 subunit A)
- SLC25A16 (solute carrier family 25 member 16)
- TP53 (tumor protein p53)
- MET (MET proto-oncogene, receptor tyrosine kinase)
- PTEN (phosphatase and tensin homolog)
- ERBB3 (erb-b2 receptor tyrosine kinase 3)
- KRT20 (keratin 20)
- PSMD9 (proteasome 26S subunit, non-ATPase 9)
- AHSA1 (activator of HSP90 ATPase activity 1)
- BRAF (B-Raf proto-oncogene, serine/threonine kinase)
- POLDIP2 (DNA polymerase delta interacting protein 2)
- LIAT1 (ligand of ATE1)
- PLIN2 (perilipin 2)

Gene list: HER2 gene amplification
